# rna polymerase i core element sequence-specific dna binding transcription factor recruiting transcription factor activity

Organism: Homo sapiens
Source: Harmonizome dataset GO Molecular Function Annotations 2015
Set type: molecular function

Interacting selectively and non-covalently with the CORE element, a regulatory region composed of the transcription start site and binding sites for transcription factors of the RNA polymerase I transcription machinery and also binding to an RNA polymerase I (RNAP I) transcription factor to recruit it to the transcription machinery complex in order to modulate transcription by RNA polymerase I. (Gene Ontology, GO_0001187)

Genes (1):
TAF1B

Link: http://amigo.geneontology.org/amigo/term/GO:0001187
